Zmym2 (zinc finger, MYM-type 2)
Mus musculus, RegNetwork

Targets (9):
Cntrl, Fgfr1op2, Nanog, Pou5f1, Smad1, Smad2, Smad3, Smad4, Smad7
